# ZNF878 (zinc finger protein 878)

Organism: Homo sapiens
Source: ChEA3 tissue library, prostate
Content: genes co-expressed with the factor in samples of this tissue

Co-expressed genes (300):
CLTC, RP11-415I12.2, GEMIN5, XPO1, PARP1, C18orf54, POLR2B, BRIP1, ATG3, KIF14, TRMT6, CIP2A, DNAJC9, MCM6, MIS18A, RAD18, AP2B1, RAN, DTL, CHML, KPNB1, CUL2, ARHGAP11A, PSMD1, CCT5,
IPO4, PWP1, FTSJ3, SUPT16H, NAA50, TPX2, PPAT, CENPI, CCT2, CSTF2, TOMM34, PKIB, ASPH, TUBB, KIF15, CBX1, PSMD2, ABCE1, CSTF2T, PCNA, BUB1, CCT3, BUB1B, CCT4, DESI2,
LRPPRC, CCDC43, VDAC2, CPSF3, HNRNPAB, BORA, ZWINT, ZNF281, CCT8, TOMM70, RRP1B, ANLN, WDHD1, G3BP1, EFTUD2, CIT, ICMT, CDC27, EHD1, HNRNPM, MTA2, NPM1P21, INTS8, KIF4A, YWHAQ,
BUB3, RACGAP1, KIFBP, ZNF625-ZNF20, INCENP, CDC25A, CSE1L, PSMG1, NKRF, INTS2, ANXA7, C2orf69P1, EXO1, AP3M1, FANCB, MASTL, PANX1, PTDSS1, TRMT10C, UHRF1, PLK4, NOL11, HPRT1, LRRC59, TRIM37,
DHX9, CSNK2A1, PSMD12, WDR36, RP11-548K12.13, CCT6A, NCAPH, DENR, URB2, TCP1, PCDHA12, DIAPH3, ZNF823, CAD, HTATSF1, DHX15, NEIL3, TFRC, DNAJC11, MSH2, XRN2, ADAM15, SET, NPM1P9, VPS35,
RAD54B, GBE1, HROB, AC112497.1, CDR2L, FBXO5, NTSR1, ERCC6L, IQGAP3, DDX50, CDCP1, ZW10, KIF18A, CKAP5, RARS1, ADNP2, PAICS, RRM1, HDAC2, WDCP, TNPO3, ADO, LIN9, UBTD2, NCAPG,
THOC3, CACYBP, KPNA2, INTS13, FH, MAPRE1, CCT7, CDC25B, CAPRIN1, FANCM, AURKA, CFAP298, PCDH19, RAE1, SLBP, KIF11, FASTKD5, CDC25C, WDR43, MTERF3, CTNNBL1, MTMR4, HDGF, PRC1, POLR3F,
E2F8, MRPL39, NSUN2, CCNE1, NME2, PPA1, DDIAS, XRCC6, ZNF367, RBBP9, YBX1, ASF1B, FBXW11, WDR75, BLM, RAD21, IARS2, CENPF, OLA1, ZBTB9, SLC9A6, STIP1, MCM3, PIGU, ZNF184,
GPRIN1, TSSK5P, PLS3, CDK2, SOCS4, STK26, LTV1, ANP32E, PPIF, SPAG5, DCAF7, KNL1, TTK, KDM4D, POLR3B, SF3B3, TFAM, NUDCD1, POLR3A, FAF2, NUP153, RAP2A, PRPF19, RUVBL2, PRMT5,
ANAPC1, CDCA7, PHB1, EPRS1, NAE1, GAS2L3, PCDHAC2, ACOT7, DARS2, GAR1, PPM1G, DCUN1D4, RMI2, RBM12, ADK, CDCA2, TSLIG3A, TFG, INTS7, ATIC, UTP18, ESYT1, GBX2, NIPA1, MRPL19,
MSH6, NDC80, HSPA4, ASPM, TRIM25, ASAP2, PPP2R5E, SUCO, DPF3, UBE2C, ULBP3, JPT1, TPD52L2, POGK, PDCD2, NBN, SELENOI, SEC24C, FBN2, ELOVL6, CISD1, TBC1D23, OR8G5, CEP170, NDC1,
MGME1, STT3B, LMNB2, IMMT, TUBA1B, ACTR5, RINT1, RRM2, ECD, TUBA1C, CABLES2, KIF23, EZH2, CDKN3, SRP9, SART1, LSM14B, POLD1, API5, CORO1C, CKAP2, PSMD14, PPP2CA, NAA30, CENPL
